# ICD10:D180

Organism: Homo sapiens
Source: DISEASES (Jensen lab), knowledge channel; confidence from 1 to 5

Genes annotated directly (1):
- VHL (von Hippel-Lindau tumor suppressor): confidence 5, MedlinePlus
